Organism: Homo sapiens
Source: DSigDB
Evidence: kinase inhibitor profiling, Roche panel

Targets (2):
- AURKA (aurora kinase A): Ki 2.51189 nM
- CHEK2 (checkpoint kinase 2): Ki 1.58489 nM

Compound: Kinome_552
